Phenotype: abdominal dorsal multidendritic neuron ddaF
Species: Drosophila melanogaster
Database: FlyBase phenotype annotations (phenotypic class, or the anatomical structure affected)
Description: Larval ddaF neuron with its soma in an abdominal segment. It does not persist into the adult stage (Shimono et al., 2009).
Identifier: FBbt:00006025
Parent terms: is a larval dorsal multidendritic neuron ddaF; is a abdominal dorsal multidendritic neuron

Genes whose perturbation gives this phenotype (2):
- mir-9a (mir-9a stem loop): mir-9a<J22> (ectopic) PMID:17015424; mir-9a<E39> (ectopic) PMID:17015424
- path (pathetic): path<dg50> PMID:26063572
